mitral valve formation
Rattus norvegicus, Gene Ontology annotations

The developmental process pertaining to the initial formation of the mitral valve from unspecified parts. This process begins with the specific processes that contribute to the appearance of the discrete structure and ends when the structural rudiment is recognizable.

Identifier: GO:0003192
Parent terms: is a atrioventricular valve formation; part of mitral valve morphogenesis
Aspect: biological process
Evidence codes: IEA electronic annotation; ISO sequence orthology

Genes annotated directly (4):
- Dchs1 (dachsous cadherin-related 1): involved in, IEA; ISO
- Notch1 (notch receptor 1): involved in, IEA; ISO
- Zfpm1 (zinc finger protein, multitype 1): involved in, IEA; ISO
- Zfpm2 (zinc finger protein, multitype 2): involved in, IEA
